Organism: Homo sapiens
Source: Harmonizome dataset GO Biological Process Annotations 2025
Set type: biological process
Association: gene-biological process associations from curated gene annotations
Measurement: association by literature curation

Genes (15):
- SPTSSA (serine palmitoyltransferase small subunit A)
- ACER2 (alkaline ceramidase 2)
- SPHK1 (sphingosine kinase 1)
- SPHK2 (sphingosine kinase 2)
- SPTLC3 (serine palmitoyltransferase long chain base subunit 3)
- ASAH2 (N-acylsphingosine amidohydrolase 2)
- SPTSSB (serine palmitoyltransferase small subunit B)
- ABCA2 (ATP binding cassette subfamily A member 2)
- SPTLC1 (serine palmitoyltransferase long chain base subunit 1)
- SPTLC2 (serine palmitoyltransferase long chain base subunit 2)
- ASAH1 (N-acylsphingosine amidohydrolase 1)
- ACER1 (alkaline ceramidase 1)
- AGK (acylglycerol kinase)
- GBA1 (glucosylceramidase beta 1)
- ACER3 (alkaline ceramidase 3)

Set: sphingoid biosynthetic process
The chemical reactions and pathways resulting in the formation of sphingoids, any of a class of compounds comprising sphinganine and its homologues and stereoisomers, and derivatives of these compounds. (Gene Ontology, GO_0046520)
Link: http://amigo.geneontology.org/amigo/term/GO:0046520
